Organism: Mus musculus
Source: Gene Ontology annotations
Aspect: biological process
Evidence codes: IEA electronic annotation; IMP mutant phenotype; ISO sequence orthology

Genes annotated directly (3):
- Foxj1 (forkhead box J1): involved in, IEA; ISO
- Trp73 (transformation related protein 73): involved in, IEA; ISO
- Wfdc2 (WAP four-disulfide core domain 2): involved in, IMP PMID:31562139

GO term: positive regulation of lung ciliated cell differentiation
Any process that activates or increases the frequency, rate or extent of lung ciliated cell differentiation.
Identifier: GO:1901248
Synonyms: up regulation of lung ciliated cell differentiation; up-regulation of lung ciliated cell differentiation; upregulation of lung ciliated cell differentiation
Parent terms: is a positive regulation of epithelial cell differentiation; is a positive regulation of multicellular organismal process; is a regulation of lung ciliated cell differentiation
Regulates: positively regulates lung ciliated cell differentiation
